Organism: Schizosaccharomyces pombe
Source: PomBase single-locus phenotype annotations

Genes whose perturbation gives this phenotype (1):
- cdc18 (MCM loader): cdc18-C(150-577),G204A,K205A (amino_acid_deletion_and_mutation, Overexpression, Flow cytometry data) PMID:9739083

Further genes annotated to more specific terms (3):
- cds1
- chk1 (protein kinase Chk1)
- mre11 (Mre11 nuclease)

Phenotype: normal regulation of DNA replication
A regulation phenotype observed in the vegetative growth phase of the life cycle in which regulation of DNA replication is normal (i.e. indistinguishable from wild type).
Identifier: FYPO:0002995
Synonyms: normal regulation of DNA replication during mitotic cell cycle; normal regulation of DNA replication during vegetative growth; normal regulation of nuclear cell cycle DNA replication
Parent terms: is a normal cellular process during vegetative growth; is a regulation phenotype during vegetative growth
Child terms with annotated genes: normal regulation of DNA replication during replication fork arrest (3)
